Organism: Homo sapiens
Source: Harmonizome dataset CCLE Cell Line Gene CNV Profiles
Set type: cell line
Association: gene-cell line associations by copy number variation of gene across cell lines
Measurement: copy number variation by microarray

High copy number (802):
NOMO1 ABCC6P2 NPIPA1 CAMKMT RPL29P2 APOD IGIP PSD2 UGT2B17 NRG2 PYDC2 CCDC50 PAK2 CEP19 SENP5 PIGX MELTF-AS1 MELTF MGC2889 ATP13A3 PLAAT1 ATP13A5 LSG1 GP5 ATP13A3-DT
FAM43A LRRC15 CPN2 HES1 LINC00887 TMEM44-AS1 TMEM44 NCBP2AS2 NCBP2 PIGZ OPA1-AS1 MIR4797 DLG1-AS1 PURA BDH1 FYTTD1 RPL35A CLDN1 CLDN16 TMEM207 PART1 CYSTM1 PFDN1 NRROS LMLN
MEGF10 CTXN3 PRRC1 LOC100507391 LMNB1 C5orf63 MARCHF3 EFNB3 DNAH2 KLF12 GMNC UTS2B OSTN WDR53 SMCO1 ZDHHC19 SLC51A RNF168 UBXN7 DYNLT2B TM4SF19-DYNLT2B TM4SF19 LINC00885 PCYT1A TNK2
XXYLT1 TMEM51 DEPDC1B OPA1 P3H2 MIR944 ACAP2 MIR922 LRCH3 RUBCN LOC647323 DPPA2P3 DRC9 TPRG1-AS2 TPRG1 ANKRD18DP IL1RAP ELOVL7 ERCC4 MIR4718 MIR193B MIR365A MRTFB LYRM1 THUMPD1
PARN BFAR PLA2G10 TEKT5 GP2 UMOD PDILT RPP40 PPP1R3G MIR3691 LYRM4 ECI2 PRP4K FAM217A FAM50B TEX56P ARL6IP1 SNAR-I SMG1 NTAN1 XYLT1 KNOP1 VPS35L CCP110 F13A1
GPRC5B NRN1 RRN3 LITAF RSL1D1 GSPT1 SSR1 SNRNP48 DSP MIR4645 TVP23A NUBP1 RPS15A GDE1 MUC4 TMC5 CDYL TNP2 PRM1 PRM3 PRM2 RMI2 DEXI CIITA FOXQ1
PXDC1 LINC01600 SERPINB1 GMDS-DT SHISA9 FOXF2 ATP13A4 TNFRSF17 FOXC1 WRNIP1 CPPED1 IQCK LDAF1 CRYM ANKS4B ZP2 ABCA15P DNAH3 DCUN1D3 LOC81691 MIR3180-4 HULC SLC35B3 LOC100506207 SNX29P1
BMP6 TXNDC5 ACSM3 ERI2 SNN SOCS1 TXNDC11 CLEC16A IRF4 TP63 TUBB2B LINC01011 SERPINB6 SERPINB9P1 SERPINB9 TUBB2A LOC100507194 BPHL NQO2 HTATSF1P2 RIPK1 ACSM5 DDX4 LY86-AS1 CLEC19A
SCARNA27 EEF1E1 BLOC1S5 EEF1E1-BLOC1S5 PIP5K1P1 SYT17 BLOC1S5-TXNDC5 DTNBP1 MATN1-AS1 MATN1 TMEM14B MAK TMEM14C TMC7 COQ7 ITPRIPL2 MYLK4 SYCP2L GCM2 GPR139 ESM1 GZMA FGF12 MIR4420 LAPTM5
RREB1 PSMG4 ACSM1 TFAP2A-AS1 TFAP2A LINC00518 MIR5689 ACSM2A LOC100130357 TBC1D7 GFOD1 LY86 GCNT2 SLC38A9 LOC285768 IL6ST ACSM2B MB21D2 IL31RA HUS1B C6orf52 GZMK ELOVL2 ELOVL2-AS1 GPX8
BCAR4 FBXO45 ZC3H7A RIOK1 MIR449A MIR449C CDC20B MIR449B MCIDAS CCNO RANBP9 CD83 NOL7 MCUR1 RNF182 HIVEP1 EDN1 RHEX PAK1IP1 MTREX MIR5687 RNF138P1 PLPP1 ERVFRD-1 SMIM13
TMEM170B DLG1 MIR484 ABCC1 NDE1 ANKRD55 NEDD9 DHX29 GMDS SLC22A23 PPP1R2 PHACTR1 SIRT5 MARF1 DDX18 INSIG2 CEP20 ADTRP MECOM DUSP22 DOCK3 NOMO2 ADIPOQ-AS1 CCDC93 HSPB3
MARCO EN1 TFRC MIR570 C1QL2 C2orf76 DBI MPV17L STEAP3 SDHAP2 ADIPOQ SNORD2 KNG1 ABCC6P1 TRA2B RTP1 IGF2BP2-AS1 DGKG ST6GAL1 ARHGAP36 ABCC6 LOC253573 TMEM37 SCTR EXOC2
ABT1 LHCGR LOC220729 BMERB1 ETV5 HMGN4 RTP4 RPL39L MASP1 SCAND3 CAGE1 SNORA4 SNORA63 SNORA81 MIR1248 SST RTP2 NMRAL2P SNX18 TMEM108 IGF2BP2 MIR581 MAP3K13 LOC100131635 BCL6
STK26 RAP2C ENOX2 GPX5 GTF2A1L ZNF322 BTN3A1 BTN3A2 BTN2A2 PRSS16 MIR3143 H2AC11 H2AC12 H2BC11 H4C9 LOC100270746 H2BC12 TRIM38 STON1-GTF2A1L H1-1 HFE H2AC4 HCG11 BTN1A1 LOC285819
H1-6 H4C3 H2AC6 H2BC4 H3C2 H4C2 H1-2 BTN2A3P JARID2 H2BC3 H3C3 BTN2A1 DNAJB11 SENP2 ERLEC1 CHAC2 AHSG FETUB LINC00240 VRK2 H4C1 H3C1 RFC4 EIF4A2 MIR4639
MYLIP EHHADH-AS1 EHHADH TMEM41A LIPH DOCK10 PABIR2 ZSCAN23 GPX6 OR13H1 FRMD7 RAB33A ZNF280C SLC25A14 IGSF1 MBNL3 HS6ST2-AS1 OCRL APLN SMARCA1 CRYGS TBCCD1 SASH3 BCORL1 ELF4
FSHR MYH11 H3C8 H2BC10 H4C8 PDXDC1 H4C6 H4C7 H3C7 H2BC9 H3C6 H2BC8 H2AC8 H1-3 H1-4 H2BC5 MIR3682 PSME4 GPR75 H2AC2P GPR75-ASB3 ASB3 GUSBP2 H2AC1 H2BC1
SLC17A4 SLC17A1 SLC17A2 EFEMP1 MIR216A MIR217 BTN3A3 STMND1 FANCL GMPR ACTRT1 RPS27A MTIF2 PRORSD1P CLHC1 RTL8B RTL8C MIR450A1 MIR450A2 MIR503 MIR450B MIR424 MIR542 MIR503HG PHF6
HPRT1 CCDC160 MIR19B2 MIR18B MIR363 MIR20B MIR92A2 MIR106A NKAPL ZKSCAN4 ZSCAN26 ZSCAN9 TOB2P1 SLC17A3 ZSCAN12 PGBD1 ABCF3 DVL3 AP2M1 GMNN EIF2B5 HTR3E HTR3D ABCC5-AS1 ABCC5
AIFM1 RBMX2 GPR119 GPC4 TFDP3 USP26 EPHB3 C6orf62 PARL H4C4 H2BC6 MAP6D1 H2AC7 H3C4 H2BC7 H4C5 XPNPEP2 ZDHHC9 UTP14A MAGEF1 CFAP36 PPP4R3B CCDC85A SDHAP1 VPS8
ZNF204P ZNF391 VN1R10P POM121L2 SNORD66 CHRD THPO POLR2H CLCN2 FAM131A SCGN ALG3 VWA5B2 MIR1224 CAMK2N2 ECE2 LPP-AS2 FLJ42393 MIR216B DCAF12L1 C3orf70 PRR32 RTN4 ATXN1 PNPT1
MUC20 SMIM10 MOSPD1 PABIR3 SMIM10L2B ZNF75D RTL8A LINC00629 PLAC1 ETDB MMGT1 SLC9A6 FHL1 ZKSCAN3 ZSCAN31 FIRRE TSPYL6 KAAG1 RIPOR2 PKD1P1 MRS2 TDP2 KLHL24 HTR3C FARS2
EIF4G1 PSMD2 RBM24 GSTA2 FGF13 FGF13-AS1 MIR504 DCAF12L2 MCCC1 DCUN1D1 ATP11B DPP10-AS1 ZSCAN12P1 ZNF165 ZKSCAN8 ZSCAN16 LOC100131289 H3C10 H2BC14 H2BC13 H2AC14 H2AC13 H4C11 H2BC15 H2AC15
H4C12 FBXO11 ZNF184 ARL5A LAMP3 B3GNT5 INTS6L SMIM10L2A CT55 GPC3 MAP7D3 ADGRG4 KLHL6 RPL23AP32 KIAA0319 ALDH5A1 ACOT13 GPLD1 YEATS2 HDGFL1 MOCS2 FOXN2 PPP1R21 LOC257396 CAP2
STON1 NDUFS4 CD24 LDOC1 MIR320D2 F9 SRD5A1P1 OR2B6 H1-5 H2AC16 H3C11 H4C13 ELK2AP CALM2 MSH6 LINC01118 MCFD2 FST TTC7A SPANXD LPP LINC01119 ZNF449 TOPBP1 CDV3
VGLL1 CIMIP6 CACNB4 BFSP2 FAM8A1 ZIC3 HS6ST2 RND3 CARMIL1 KDM1B PRL CMAHP CDR1 LINC00632 SOX3 LOC100499194 MIR548A1 HRG STAM2 EML6 SPANXC LOC642366 NRSN1 STPG4 H2AC17
OR2B2 H3C12 H2BC17 RMND5A RNF103-CHMP3 KCNK12 MIR559 EPCAM MAGEC3 TF SNHG33 MCF2L2 BRS3 HTATSF1 GPR101 LINC00892 MIR934 CD40LG ARHGEF6 NUP153 MAGEC2 FAM138B TPMT NHLRC1 DNAJC19
NBAT1 FXR1 ID4 PRPF40A CXorf66 MIR505 LINC01191 FLJ46066 SOX4 SOX2 SOX2-OT RNF144B SPANXB1 ISL1 MBOAT1 SRPRB RIF1 MIR4773-2 MIR4773-1 TNFAIP6 NEB PELO SRBD1 CT45A6 NMI
RBM43 TMEM247 ATP6V1E2 PIGF RHOQ CRIPT MSH2 MIR4782 ACTR3 SLC35F5 FOXD4L1 MAGEC1 SERPINI2 C3orf36 ARL15 ITGA2 ITGA1 RAB6B ARL6IP6 SPANXN4 WASH2P DDX11L2 EPAS1 SOCS5 PDE4D
ATP11C RABL2A DEK MCF2 SPANXN2 UBE2NL SLITRK4 PRKCE CT45A2 AMOTL2 ZBBX PDCD10 KY SLCO2A1 SAGE1 RBMX SNORD61 ANAPC13 MIR4788 CEP63 PSD4 LRRC77P SPANXN1 SPANXN3 MIR890
MIR891A MIR891B MIR892B MIR892A MIR888 SLITRK2 WDR49 FMNL2 LOC100144595 RYK MIR551B BCHE NR4A2 ZNG1B KIF13A SERPINI1 GOLIM4 KCNJ3 CT45A1 PAX8-AS1 CT45A5 CASC15 GPD2 PCCB E2F3
RPRM CT45A3

Low copy number (1187):
SPPL3, KCTD12, ABHD6, TAS2R46, MAP3K1, CHD7, TAS2R19, CCDC146, NF1, KLRC2, TAS2R31, MBD5, TBX5, TBX5-AS1, ANO2, MIR5700, NR2C1, CEP83-DT, CLLU1-AS1, CLLU1, MRPL42, NUDT4, SOCS2-AS1, SOCS2, PLEKHG7,
PARP6, BTG1, CLDN10-AS1, CLDN10, MIR1301, CENPO, PTRHD1, POMC, DTNB, ADCY3, DNAJC27, AVL9, CELF6, CACNA1C-IT3, CEP83, CACNA1C-AS4, MKRN9P, ALX1, TSPAN19, SLC6A15, UBE2N, MIR617, MYF5, MYF6, PRH1-PRR4,
DNAI4, DPY19L2P2, PCSK5, ZNF787, EFCAB6, GPHN, KRT19P2, KERA, LUM, MIR492, EPYC, CCER1, NDUFA12, ATP2B1-AS1, LRRFIP1, MIER1, DNMT3A, APOB, LAPTM4A, OSR1, LINC00954, RHOB, MIR4757, TTC32, GDF7,
LDAH, MATN3, WDR35, NT5C1B, NT5C1B-RDH14, CYRIA, SEC14L1, MSC, TRAM1, HMX3, GNAT3, GNAI1, SNORD121A, HGF, LRATD1, CD36, LOC100507424, RHNO1, CACNA1C-AS1, TULP3, FOXM1, NRIP2, LOC283440, ITFG2, FKBP4,
DCP1B, LINC00940, MIR3649, LINC00942, FBXL14, MIR618, MIR4699, ZC3H11D, CEP290, TMTC3, RLIG1, KITLG, RAD52, NTS, RASSF9, LRRIQ1, FGD6, SBDSP1, NSUN5, TRIM50, SPDYE7P, FZD9, FKBP6, MLXIPL, TBL2,
BCL7B, C8orf44, VCPIP1, SNHG6, SNORD87, VXN, MIR590, GTF2IRD1, LAT2, EIF4H, TMEM270, ELN, CLDN3, ABHD11, BICDL3P, CLDN4, METTL27, VPS37D, LIMK1, MYBL1, OTOGL, TCF24, COPS5, CSPP1, LOC286189,
IFFO1, GAPDH, SPSB2, ATN1, MRPL51, SCARNA10, C12orf57, NCAPD2, VAMP1, ARL4C, CD27, TAPBPL, CD27-AS1, PTPN6, MIR200C, MIR141, MSL3B, HJURP, RPL13P5, DSTNP2, NEU2, SPP2, ENO2, PHB2, SCARNA12,
LOC100286922, NANOG, NANOGNB, EMG1, ZNF705A, C1RL-AS1, C1RL, RBP5, C1R, CD163, CLSTN3, LPCAT3, C1S, PEX5, ACSM4, CLEC4C, DPPA3, APOBEC1, GDF3, LINC00987, PZP2P, A2M-AS1, PZP, CD163L1, LINC00612,
MAGI2-AS3, MIR3914-1, MIR3914-2, LRRC23, AICDA, MFAP5, TMEM60, PHTF2, FOXJ2, C3AR1, CLEC4A, POU5F1P3, NECAP1, CCDC59, DUSP6, PHC1, M6PR, YWHAG, SSC4D, NCF1C, NSUN5P1, CASTOR2, STAG3L1, TRIM74, TRIM73,
LINC00615, FSTL5, DCN, BLK, POC1B-GALNT4, GALNT4, ATP2B1, NCOA1, PRDM14, PRSS48, SNORD73A, LOC643339, CACNA1D, CLEC2D, LINC00967, CRH, TRIM55, LOC401463, BHLHE22, MIR124-2, MIR124-2HG, RRS1, RRS1-DT, ADHFE1, KDM5A,
SULF1, LOC100132891, UPK3B, RNY4, LOC340017, FGL2, GRIA2, RIMKLB, PMS2P9, CLEC1A, CLEC9A, CLEC7A, CLEC2A, CLEC2B, CLEC12B, CLEC12A, KLRF2, KLRF1, MIR3140, ACSS3, KLRC4, KLRD1, GABARAPL1, KLRK1, MAGOHB,
TAS2R50, KLRC4-KLRK1, PRH1, TAS2R13, PRR4, TAS2R10, TAS2R8, TAS2R9, TAS2R7, KLRA1P, PRH2, TAS2R14, LOC728084, OR4F4, PLEKHG6, TNFRSF1A, SCNN1A, LAG3, PTMS, ING4, STYK1, PIANP, ACRBP, CD4, KLRC3,
NOP2, LPAR5, CHD4, SCARNA11, MLF2, BUD23, MIR4284, DNAJC30, STX1A, RFT1, LOC541473, RRAS2, NSUN5P2, GTF2IRD2P1, STAG3L3, NCF1B, EEA1, LINC01289, PTTG3P, LIN7A, RFC2, PPP1R42, SGK3, C8orf44-SGK3, SLCO5A1,
ANXA2P1, TPI1, ECEL1, EIF4E2, SNORC, MIR5001, TIGD1, CHRNG, CHRND, ALPI, SCARNA5, SCARNA6, SAG, UGT1A1, USP40, DNAJB3P, FAM66C, METTL25, MAGI2-AS2, SLC2A3, FAM90A1, LINC00251, STYXL1, FAM86FP, MDH2,
TMEM120A, POR, SNORA14A, CCL24, HIP1, RHBDD2, MIR4651, HSPB1, CCL26, POM121C, PMS2P3, SPDYE5, KCNJ13, GIGYF2, PMS2P5, STAG3L2, GTF2IRD2B, RCC1L, FAM74A4, RSBN1L, DCTD, EBP, PORCN, SSX5, SSX3,
FTSJ1, ZP3, RPL13AP17, LINC01619, ALPP, ATG16L1, POC1B, EFR3B, TIGD4, DPF3, PUM2, RPS3A, SH3D19, A2ML1, MIR4453HG, MIR4453, CD69, ARMC1, CYP7B1, LINC01299, CCDC77, LOC286190, LACTB2, SLC6A13, WNT5A,
SEMA3C, UBE2R2, GLRB, PDGFC, LRTM2, ADIPOR2, DTX2P1-UPK3BP1-PMS2P11, CLEC1B, DNAJC27-AS1, FHIP1A, ZNF384, GNB3, GPR162, P3H3, CDCA3, USP5, PRKCD, DCP1A, GTF2I, MTFR1, BAZ1B, PDE7A, LTBR, NXPH1, MCMDC2,
NKAIN3, PTPRQ, GGH, TTPA, YTHDF3, ARFGEF1, C4orf46, ETFDH, PPID, MND1, TRIM2, EFHD1, A2M, DGKD, APTR, UGT1A8, UGT1A9, UGT1A4, UGT1A5, UGT1A6, UGT1A7, UGT1A3, UGT1A10, GSAP, KLRG1,
POM121, TIMP1, SLC38A5, UBA1, INE1, USP11, UXT, CDK16, UXT-AS1, RBM10, MIR4769, ARAF, SNORA11C, NDUFB11, CFP, WDR13, SYN1, TBC1D25, ELK1, RBM3, ZNF182, ECEL1P2, CLEC6A, TMEM144, LOC374443,
CLECL1, C8orf34, MIR3938, CLEC4E, CLEC4D, DNAJC5B, ERC2-IT1, TMEM181, MIR548H4, TAS2R42, TAS2R30, LRTM1, GPR62, RRP9, PCBP4, ACY1, ABHD14A, PARP3, ABHD14B, RPL29, ABHD14A-ACY1, IQCF5, IQCF1, IQCF2, POC1A,
LINC00696, MIRLET7G, ESRG, ALAS1, TWF2, TLR9, PPM1M, KCNA1, KCNA5, ACTR8, SELENOK, TRIP4, STIMATE-MUSTN1, STIMATE, MUSTN1, GRM2, IQCF6, IQCF4P, IQCF3, RAD54L2, KLRC1, TAS2R20, YBX3, MIR3688-1, MIR3688-2,
COPS7A, IL17RB, NCF1, GTF2IRD2, NAF1, SPON1, CLIP2, FHDC1, FNIP2, RXFP1, GASK1B, MIR4470, ASPH, NGEF, COPS8, ACKR3, GBX2, ASB18, PTPN12, DDX12P, NCOA2, TIGAR, ERG, GAGE12C, SYP,
GAGE1, GAGE5, GAGE4, GAGE6, LINC01545, GPKOW, GAGE13, GAGE8, CCDC22, WDR45, GLOD5, RGN, FOXP3, PPP1R3F, GAGE7, WAS, ZNF157, GAGE12H, GAGE12I, GAGE12J, GAGE12B, GAGE12D, GAGE12E, GAGE12F, GAGE12G,
PLP2, ZNF41, CACNA1F, PQBP1, SUV39H1, PRICKLE3, GAGE2D, TIMM17B, ERAS, GAGE2E, GAGE2A, GAGE2B, GAGE2C, PIM2, SLC35A2, PCSK1N, GATA1, CXXC1P1, MAGIX, JADE3, PDHB, KCTD6, RPP14, ACOX2, FAM107A,
KLRB1, DENND6A, ARHGEF3-AS1, APPL1, TASOR, ASB14, ARF4, FDPSP2, PRB3, PRB4, GK, TASL, CACNA2D3-AS1, UBAP2, XKR9, FGF23, FERRY3, RAD51AP1, KCNA6, GALNT8, NDUFA9, DYRK4, FGF6, PARP11, SNORD19,
SNORD69, NEK4, SNORD19B, SPCS1, MMAA, C4orf51, TMEM52B, ITIH4, OLR1, CALN1, SEMA3E, TKT, SNTN, DAPK1, PRICKLE2-AS3, PRICKLE2-AS2, PSMD6, PSMD6-AS2, LINC00994, PRICKLE2-AS1, ANP32CP, SEMA3A, TKTL2, TMA16, CA8,
DYRK1A, DRC11, LOC100505718, HHIP, HHIP-AS1, ABCE1, TMCC3, ETV6, SSX1, PPP4R3C, MAGEB2, MAGEB3, MAGEB1, MAGEB4, PRAF2, HDAC6, ZNF674-AS1, MIR221, ZNF674, RP2, MIR222, TFE3, CCDC120, GRIPAP1, KCND1,
OTUD5, LINC01252, PXK, CHLSN, LINC01095, TMEM154, FAM3D, SLMAP, PDE12, MIR4272, CD9, DTX2, TAB3, NR0B1, FTHL17, DUSP7, MIR135A1, GLYCTK, TYW1B, LOC100506314, AKAP3, DNASE1L3, PRMT8, ITIH1, GLT8D1,
GNL3, MANSC1, LOH12CR2, NT5DC2, UQCC5, NISCH, SEMA3G, TNNC1, STAB1, TEX264, ARFIP1, LINC01107, WNT5B, FBXW7, RAPGEF2, LSM6, CHDH, C3orf49, THOC7, PRICKLE2, PREX2, ASB1, LOC100130298, POU4F2, NBAS,
INPP5D, TMEM131L, PAGE4, PRLH, RAB17, CFAP20DC, OTUD4, MIR614, CRADD, GPRC5D, DCAF8L1, MAGEB10, CHST7, ZNF81, PAGE1, RAB2A, HESX1, DNAH12, LINC00937, POU6F2, WDR82, COL6A3, NTF3, EMP1, ANAPC10,
LRP6, MIR3136, NPY5R, NPY1R, GK3, MSMO1, MIR578, KBTBD8, DLGAP1-AS1, ALPG, NOTCH1, FAM218A, TRIM61, RBM44, IFT54, LOC643387, HES6, PER2, ESPNL, SCLY, LOC151174, FLJ43879, TULP4, KLHL2, PRSS56,
DDX47, RPL13AP20, CACNA2D1, MIR4441, SLC9A7, KRABD4, TMF1, TRPM8, RRAGD, LOC574538, SPATA12, FAM47C, LOC150935, DLGAP1-AS3, DNAH1, SLC38A4, CEP15, FEZF2, DUSP16, ITIH3, FAM234B, TTC29, SMAD1, PPP1R2C, UBA3,
ARL6IP5, MYL12A, TWIST2, TGIF1, TRIM60, APELA, GALNT17, ILKAP, MIR2467, KLHL30, MIR4269, RNPEPL1, PP14571, MIR149, TMEM192, LMOD3, SLC2A14, RNU6-34P, RNU6-33P, MIR613, CDKN1B, DIS3L2, DCAF8L2, CREBL2, GPR19,
IL17RD, MAGEB16, CFAP47, STK25, VWF, BOK, PDCD1, RTP5, GSG1, MYOM1, HPF1, PTPRG-AS1, GPC5, CRACR2A, BAP1, PHF7, PBRM1, CBR4, NYX, MPC1L, MED14, ATP6AP2, CXorf38, DDX3X, GPR34,
PCLO, SYNPR-AS1, TMTC2, TSPAN9, TNFAIP8, MAGI1-AS1, SH3RF1, MGC16025, AGXT, MAB21L4, LOC200772, CAPN10, DUSP28, SEPTIN2, HDLBP, THAP4, ATG4B, B4GALNT3, DYNLT3, XK, CYBB, APOLD1, MAOB, MAOA, NDP,
FUNDC1, FAM47B, ANXA10, FLNB, ANKRD6, DDX60, OR6B2, OR6B3, PRR21, AADAT, PRRG1, ANO7, NEU4, USP9X, LOC100132831, HSP90AA6P, GPR82, PRMT9, PLXNC1, PRB1, ADAMTS9-AS2, NINJ2, D2HGDH, GPR35, TLL1,
GAL3ST2, UBE2F, GPC1, PPP3CA, CHCHD3, MIR4440, DIPK2B, CCDC66, CPA6, COPS9, MIR4786, DDX60L, BCL2L14, NDUFA10, PPP1R7, SUGT1, HNRNPA1L2, LINC00698, TEAD4, EDNRA, TMEM184C, MIR4799, ATXN7, UTP14C, ALG11,
MRPS31P5, NEK3, NEK5, CCDC70, DHRS12, MIR4703, CPE, DLEU7-AS1, RNASEH2B-AS1, RAMP1, UBE2F-SCLY, MTERF4, SH3BP4, DTYMK, ING5, TMEM47, FAM47A, HTR7P1, SPMIP2, EOGT, SDC1, MFAP3L, THSD1, MIR548F5, MIR759,
CNMD, SLC25A26, PCDH8, VPS36, CKAP2, MIR548T, NEK1, WDFY2, CACNA2D4, RNASEH2B, MLPH, CTAGE10P, SUCLA2, AQP12B, AQP12A, DUSP21, NUDT15, MIR3613, MED4-AS1, MED4, KCNRG, SYNPR, OTOS, TRIM13, SPRYD7,
SRRM3, MIR16-1, MLNR, FARP2, CLCN3, LOC100506122, FAM124A, SERPINE3, MIR5693, SLC10A7, ATP7B, OLFM4, KIF1A, ITM2B, EBPL, ARL11, LANCL3, SSX6P, ZNF630, DLEU7, MIR15A, HMGB2, SAP30, SCRG1, PHF11,
SETDB2, CDADC1, SLC6A12, MAB21L2, LINC01281, INTS6, ANKMY1, HEBP1, LOC727924, ERC1, KPNA3, ST13P4, DLEU2, DLEU1, LOC728323, LRBA, NEK10, EFHC2, CASK, GATB, FRMD4B, PPFIA2, TMEM272, CLVS1, CAMK2D,
MITF, PASK, ADAM29, SLC4A7, ZNF827, RNU6-64P, MIR1297, ACOT11, SOAT1, BORCS5, HAND2, HAND2-AS1, ESD, CYSLTR2, FNDC3A, BCOR, TUBB8, MIR4276, CEP44, ARHGEF3, GLRA3, GALNT7, CFAP97, RCBTB1, DIAPH3-AS2,
GALNTL6, LRIG1, WWC2-AS2, CIBAR1P2, MIR5007, LOC389247, ING2, RB1-DT, LINC00462, RETREG1, HPGD, MIR3169, PCDH20, ARHGEF34P, OR2A7, LRP2BP, ANKRD37, SLC25A4, CLDN22, CLDN24, WWC2, HTR2A, SPOCK3, TRAPPC11, RWDD4,
CDKN2AIP, SPATA4, ASB5, SMIM31, HS1BP3, UFSP2, CFAP96, CCDC110, LRCH1, MIR548F2, DIAPH3-AS1, CADPS, CAB39L, SPCS3, PCDH17, CASP3, SNED1, LINC01093, SLED1, PDLIM3, SNX25, LOC728175, PCDH9-AS3, OR7E156P, LINC00558,
GUCY1B2, ARHGAP10, ARL5B, DNAJC24, GPRC5A, PALLD, MIR3945, LOC731424, USP17L3, ARHGEF5, WDR17, CENPU, HELT, STOX2, POTEH, VEGFC, PRR20A, PRR20B, PRR20C, PRR20D, PRR20E, MARCHF1, CTSO, TDRD3, USP17L8,
PCDH9-AS2, PRIMPOL, BOK-AS1, SUCLG2, SLC39A12-AS1, ZNF281, DDX59, FOXP1, ZBED6, ST8SIA6-AS1, HACD1, FLJ38576, CYP4V2, ADORA1, CYB5R1, AGA, BTG2, BTG2-DT, SNORA77, LAX1, LINC00260, CHIT1, CHI3L1, ADIPOR1, RABIF,
HADHB, TMEM183A, KLHL12, ASCL5, NSUN6, ZC3H11A, FMOD, TAFA4, MTG1, OPTC, PRELP, RCBTB2, CCNQP1, KIF14, MIR181B1, MIR181A1, PCAT6, MGAT4EP, LINC00628, NR3C2, TLR3, DCLK2, LINC01060, ST8SIA6, TRDMT1,
ATP2B4, ADGRF3, MYOG, LOC148709, KIF21B, SNRPE, CACNA1S, INAVA, GPR25, TMEM9, RAB11FIP5, C1QL3

Set: EFO21
disease: cystoadenocarcinoma (Cell Line Ontology, CLO_0002892)
